Set: PMC10081451-Table3.xlsx-down-regulated DEGs-gene Name
Species: Homo sapiens
Database: Enrichr library Rummagene signatures
Study: PMC10081451
Set type: gene sets mined from supplementary tables of open-access papers
Resource: https://rummagene.com/

Labelled down (27):
CRNN, DEFB103A, DEFB103B, DEFB4A, DEFB4B, ENDOU, FABP4, HRNR, KPRP, KRT2, KRT76, KRTAP9-2, KRTAP9-3, KRTAP9-4, KRTAP9-6, KRTAP9-7, KRTAP9-8, KRTAP9-9, LCE3A, LCE3B, LCE3C, LCE3D, LCE3E, MUC21, SMR3B,
SPINK7, TGM3
